Organism: Homo sapiens
Source: Probes & Drugs

Targets (5):
- KMT2A (lysine methyltransferase 2A): biochemical pActivity 4.45
- FLT3 (fms related receptor tyrosine kinase 3): biochemical pActivity 5.7
- CYP1A2 (cytochrome P450 family 1 subfamily A member 2): biochemical pActivity 5.5
- CYP2C19 (cytochrome P450 family 2 subfamily C member 19): biochemical pActivity 4.45
- MEN1 (menin 1): biochemical pActivity 4.45

Compound: PD217405
